Organism: Sus scrofa
Source: Gene Ontology annotations
Aspect: biological process
Evidence codes: IBA biological aspect of ancestor; IEA electronic annotation

Genes annotated directly (3):
- AP4M1 (adaptor related protein complex 4 subunit mu 1): involved in, IBA; IEA
- HAP1 (huntingtin associated protein 1): involved in, IBA
- TRAK2 (trafficking kinesin protein 2): involved in, IBA

Genes annotated directly: involved in, IEA (7):
- VPS51 (VPS51 subunit of GARP complex)
- LAMP2 (lysosomal associated membrane protein 2)
- AP4B1 (adaptor related protein complex 4 subunit beta 1)
- SEC61G (SEC61 translocon subunit gamma)
- AP1S3 (adaptor related protein complex 1 subunit sigma 3)
- TOMM20L (translocase of outer mitochondrial membrane 20 like)
- TOMM20 (translocase of outer mitochondrial membrane 20)

Further genes annotated to more specific terms (108):
GNPTAB, SPCS3, ZFAND6, SRPRA, MON1B, RTP3, ISG15, CLU, ZDHHC19, ZDHHC9, RTP4, Sus scrofa (pig) Metazoan signal recognition particle RNA (ENSSSCG00000024387.2), Sus scrofa (pig) Metazoan signal recognition particle RNA (ENSSSCG00000026069.3), SRP14, ZDHHC11, IGF2R, PIK3R4, SRP19, RTP1, SRP9, HSPA5, AQP11, SRP68, VPS37D, ANKRD13C,
GOLGA7, RAB3IP, SPCS2, LAPTM5, PEX1, HSPA8, GOLGA7B, SRP54, ZDHHC7, VPS4A, MYO1C, ZDHHC23, VPS37B, RTP2, SGTA, TRAM1, GCC2, GOLPH3L, AP3D1, CHM, ZDHHC22, SLC10A3, CHML, LOC102723301, SQSTM1,
MON1A, Sus scrofa (pig) Metazoan signal recognition particle RNA (ENSSSCG00000024209.3), HERPUD1, LONP2, SEC61B, BAG6, ZDHHC24, CHMP4A, VPS41, Sus scrofa (pig) Metazoan signal recognition particle RNA (ENSSSCG00000033205.2), RTP5, ZDHHC14, PEX19, ZFYVE16, EXOC4, LOC102164641, VPS37C, MAN1A1, NACAD, SNX16, ZDHHC3, SEC61A1, PEX16, SSR3, SRPRB,
SGTB, SPCS1, NEDD4, SEC62, SEC63, VPS54, PEX6, VPS8, MICALL1, ZFAND2A, ZDHHC15, MON2, ZDHHC6, TRAM1L1, SCARB2, ZDHHC20, NACA, GGA3, ZFAND2B, EDEM1, ZDHHC21, ZDHHC1, TRAM2, VPS37A, VPS53,
ZDHHC18, ZDHHC2, NCF1, A0A5G2R2A0, SRP72, M6PR, Sus scrofa (pig) Metazoan signal recognition particle RNA (ENSSSCG00000023774.3), Sus scrofa (pig) Metazoan signal recognition particle RNA (multiple genes)

GO term: protein targeting
The process of targeting specific proteins to particular regions of the cell, typically membrane-bounded subcellular organelles. Usually requires an organelle specific protein sequence motif.
Identifier: GO:0006605
Parent terms: is a establishment of protein localization
Child terms with annotated genes: protein targeting to membrane (70); protein targeting to vacuole (29); protein targeting to peroxisome (6); protein targeting to ER (40); protein targeting to Golgi apparatus (2)
